Zfp384
Mus musculus, miEAA, miRTarBase mature

microRNAs (4):
mmu-miR-466l-3p, mmu-miR-410-3p, mmu-miR-344d-3p, mmu-miR-344e-3p
